Structure: gonad (part 2 of 2)
Species: Drosophila melanogaster
Database: Alliance of Genome Resources curated wild-type expression
Description: The organ of the reproductive system in which the germ cells reside.
Identifier: FBbt:00004858
Parent terms: is a multicellular structure; part of reproductive system
Child terms with annotated genes: gonadal sheath (39); fusome (9); ovary (1077); testis (1666); ring canal (16); gamete (1181); gonadal somatic stem cell (38); larval ovary (4); larval testis (1)
Further genes annotated only to more specific terms: 2216

Genes expressed here, continued:
- Jheh2 (Juvenile hormone epoxide hydrolase 2): (embryonic stage 14, RNA in situ); (embryonic stage 13, RNA in situ); 3 more
- jumu: (embryonic stage 15, RNA in situ); (embryonic stage 13, RNA in situ); 2 more
- Kal1: (embryonic stage 14, RNA in situ) PMID:15533820
- kis: (wandering third instar larval stage, in situ reporter)
- Klp61F: (embryonic stage 16, RNA in situ); (embryonic stage 13, RNA in situ); 2 more
- Klp67A: (embryonic stage 13, RNA in situ); (embryonic stage 15, RNA in situ); 2 more
- knrl: (embryonic stage 13, RNA in situ); (embryonic stage 15, RNA in situ); 2 more
- kon: (embryonic stage 14, RNA in situ); (embryonic stage 16, RNA in situ); 2 more
- Kots: (embryonic stage 14, RNA in situ); (embryonic stage 15, RNA in situ); 2 more
- kuk: (embryonic stage 15, RNA in situ); (embryonic stage 13, RNA in situ); 2 more
- l(1)G0289: (embryonic stage 16, RNA in situ); (embryonic stage 13, RNA in situ); 2 more
- l(2)04884: (wandering third instar larval stage, in situ reporter)
- l(2)10425: (wandering third instar larval stage, in situ reporter)
- l(3)00506: (wandering third instar larval stage, in situ reporter)
- l(3)07882: (embryonic stage 14, RNA in situ); (embryonic stage 15, RNA in situ); 2 more
- l(3)10532: (wandering third instar larval stage, in situ reporter)
- l(3)10585: (wandering third instar larval stage, in situ reporter)
- l(3)87Eg: (wandering third instar larval stage, in situ reporter)
- l(3)j2B9: (wandering third instar larval stage, in situ reporter)
- l(3)s1754: (wandering third instar larval stage, in situ reporter)
- La: (embryonic stage 14, northern) PMID:8035794; (embryonic stage 13, northern) PMID:8035794; 5 more
- Lgr3: (wandering third instar larval stage, RT-PCR) PMID:25064813
- Lgr4: (wandering third instar larval stage, RT-PCR) PMID:25064813
- Lime: (embryonic stage 15, RNA in situ); (embryonic stage 14, RNA in situ); 2 more
- lok: (embryonic stage 13, RNA in situ); (embryonic stage 14, RNA in situ); 2 more
- Lrch (Leucine-rich-repeats and calponin homology domain protein): (embryonic stage 13, RNA in situ); (embryonic stage 15, RNA in situ) PMID:20805893; 4 more
- Lsp1gamma: (embryonic stage 13, RNA in situ); (embryonic stage 15, RNA in situ); 2 more
- lt: (third instar larval stage, RNA in situ) PMID:9649533
- lwr: (embryonic stage 17, RNA in situ) PMID:18755298; (embryonic stage 15, RNA in situ) PMID:18755298; 2 more
- LysRS: (embryonic stage 14, RNA in situ); (embryonic stage 16, RNA in situ); 2 more
- mael: (embryonic stage 16, RNA in situ); (embryonic stage 13, RNA in situ); 2 more
- maf-S: (embryonic stage 15, RNA in situ); (embryonic stage 16, RNA in situ); 2 more
- Mapmodulin: (embryonic stage 16, RNA in situ); (embryonic stage 14, RNA in situ); 2 more
- mars: (embryonic stage 14, RNA in situ); (embryonic stage 15, RNA in situ); 2 more
- Mcm5 (Minichromosome maintenance 5): (embryonic stage 17, RNA in situ) PMID:19855024; (embryonic stage 13, RNA in situ); 3 more
- Men-b: (embryonic stage 14, RNA in situ); (embryonic stage 15, RNA in situ); 2 more
- MESR4 (Misexpression suppressor of ras 4): (embryonic stage 14, RNA in situ); (embryonic stage 16, RNA in situ); 2 more
- metro: (embryonic stage 14, RNA in situ); (embryonic stage 13, RNA in situ); 2 more
- mir-279 (mir-279 stem loop): (embryonic stage 13, RNA in situ) PMID:16330759
- Mlf: (embryonic stage 15, RNA in situ); (embryonic stage 16, RNA in situ); 2 more
- mmm: (embryonic stage 14, RNA in situ); (embryonic stage 15, RNA in situ); 2 more
- moi: (embryonic stage 14, RNA in situ); (embryonic stage 16, RNA in situ); 2 more
- mor: (embryonic stage 16, RNA in situ); (embryonic stage 14, RNA in situ); 2 more
- Mov10: (embryonic stage 13, RNA in situ); (embryonic stage 14, RNA in situ); 2 more
- ms(2)30C: (wandering third instar larval stage, in situ reporter)
- ms(2)42D: (wandering third instar larval stage, in situ reporter)
- Mvl: (third instar larval stage, immunohistochemistry) PMID:16651563
- mxc: (embryonic stage 16, RNA in situ); (embryonic stage 15, RNA in situ); 2 more
- Myo61F: (embryonic stage 14, RNA in situ); (embryonic stage 15, RNA in situ); 2 more
- Mzt1: (larval stage, in situ reporter) PMID:29983314
- Naa20A: (embryonic stage 16, RNA in situ); (embryonic stage 13, RNA in situ); 2 more
- Naa80: (embryonic stage 14, RNA in situ); (embryonic stage 15, RNA in situ); 2 more
- Nacalpha: (wandering third instar larval stage, in situ reporter)
- NaPi-III: (embryonic stage 16, RNA in situ); (embryonic stage 15, RNA in situ); 2 more
- Nasp (Nuclear autoantigenic sperm protein): (embryonic stage 15, RNA in situ); (embryonic stage 14, RNA in situ); 2 more
- NC2beta (Negative Cofactor 2beta): (embryonic stage 13, RNA in situ); (embryonic stage 14, RNA in situ); 2 more
- nclb: (embryonic stage 15, RNA in situ); (embryonic stage 16, RNA in situ); 2 more
- ND-ACP: (wandering third instar larval stage, in situ reporter)
- Nep4: (embryonic stage 16, RNA in situ) PMID:19880729; (embryonic stage 17, RNA in situ) PMID:19880729; 2 more
- neur: (embryonic stage 16, RNA in situ); (embryonic stage 15, RNA in situ); 2 more
- Nhe2: (embryonic stage 13, RNA in situ); (embryonic stage 15, RNA in situ); 2 more
- NHP2: (embryonic stage 13, RNA in situ); (embryonic stage 14, RNA in situ); 2 more
- Noc3: (embryonic stage 14, RNA in situ); (embryonic stage 15, RNA in situ); 2 more
- nop5: (embryonic stage 16, RNA in situ); (embryonic stage 14, RNA in situ); 2 more
- nord: (embryonic stage 15, RNA in situ); (embryonic stage 16, RNA in situ); 2 more
- Not1: (embryonic stage 16, RNA in situ); (embryonic stage 15, RNA in situ); 2 more
- Ns3: (embryonic stage 15, RNA in situ); (embryonic stage 16, RNA in situ); 2 more
- Nup35: (embryonic stage 15, RNA in situ); (embryonic stage 14, RNA in situ); 2 more
- Nup62: (embryonic stage 14, RNA in situ); (embryonic stage 16, RNA in situ); 2 more
- Nxt1: (embryonic stage 15, RNA in situ); (embryonic stage 14, RNA in situ); 2 more
- oaf: (embryonic stage 16, RNA in situ) PMID:7768442; (third instar larval stage, in situ reporter) PMID:7768442; 1 more
- Oatp33Eb: (embryonic stage 16, RNA in situ); (embryonic stage 13, RNA in situ); 2 more
- olf186-M: (embryonic stage 15, RNA in situ); (embryonic stage 14, RNA in situ); 2 more
- Optix: (embryonic stage, RNA in situ) PMID:10381573
- ovo: (embryonic stage 17, RNA in situ) PMID:7748792; (first instar larval stage, in situ reporter) PMID:7748792
- p53: (embryonic stage 15, RNA in situ); (embryonic stage 13, RNA in situ); 2 more
- pain: (embryonic stage 17, RNA in situ) PMID:20824071; (embryonic stage, RNA in situ) PMID:12705873
- pav: (embryonic stage 13, RNA in situ); (embryonic stage 15, RNA in situ); 2 more
- pbl: (embryonic stage 16, immunohistochemistry) PMID:10640710
- Pcl: (embryonic stage 13, RNA in situ); (embryonic stage 16, RNA in situ); 2 more
- PCNA: (embryonic stage 14, RNA in situ); (embryonic stage 13, RNA in situ); 2 more
- Pde11: (embryonic stage 14, RNA in situ); (embryonic stage 13, RNA in situ); 2 more
- peng: (embryonic stage 16, RNA in situ); (embryonic stage 13, RNA in situ); 2 more
- Pgd: (third instar larval stage, in situ reporter) PMID:1765265
- Phf7: (embryonic stage 13, RNA in situ); (embryonic stage 14, RNA in situ); 2 more
- phr6-4: (embryonic stage 16, RNA in situ); (embryonic stage 15, RNA in situ); 2 more
- Phs: (embryonic stage 14, RNA in situ); (embryonic stage 13, RNA in situ); 2 more
- Pi3K21B (Pi3K21B): (embryonic stage 14, RNA in situ); (embryonic stage 13, RNA in situ); 2 more
- pip: (embryonic stage 14, northern) PMID:9827800; (embryonic stage 16, northern) PMID:9827800; 2 more
- pita: (embryonic stage 13, RNA in situ); (embryonic stage 16, RNA in situ); 2 more
- piwi (P-element induced wimpy testis): (embryonic stage 15, RNA in situ); (embryonic stage, RNA in situ) PMID:21949861; 3 more
- PLCXD (Phosphatidylinositol-specific phospholipase C X domain containing): (embryonic stage 16, RNA in situ); (embryonic stage 14, RNA in situ); 2 more
- Polr2E: (embryonic stage 14, RNA in situ); (embryonic stage 15, RNA in situ); 2 more
- Prat: (embryonic stage 16, RNA in situ); (embryonic stage 15, RNA in situ); 2 more
- prg: (embryonic stage 14, RNA in situ); (embryonic stage 15, RNA in situ); 2 more
- Prosalpha4: (embryonic stage 15, RNA in situ); (embryonic stage 14, RNA in situ); 2 more
- Prosbeta3: (embryonic stage 13, RNA in situ); (embryonic stage 16, RNA in situ); 2 more
- Prps: (embryonic stage 13, RNA in situ); (embryonic stage 15, RNA in situ); 2 more
- pths (porthos): (embryonic stage 15, RNA in situ); (embryonic stage 13, RNA in situ); 2 more
- Pus7 (Pseudouridine synthase 7): (embryonic stage 13, RNA in situ); (embryonic stage 14, RNA in situ); 2 more
- PyK: (embryonic stage 14, RNA in situ); (embryonic stage 16, RNA in situ); 2 more
- rad50: (embryonic stage 14, RNA in situ); (embryonic stage 16, RNA in situ); 2 more
- RanGAP: (embryonic stage 16, RNA in situ); (embryonic stage 15, RNA in situ); 2 more
- Rcc1: (embryonic stage 14, RNA in situ); (embryonic stage 15, RNA in situ); 2 more
- Rcd-1r: (embryonic stage 15, RNA in situ); (embryonic stage 16, RNA in situ); 2 more
- Rel (Relish): (embryonic stage 16, RNA in situ); (embryonic stage 15, RNA in situ); 2 more
- REPTOR: (embryonic stage 16, RNA in situ); (embryonic stage 15, RNA in situ); 2 more
- RFeSP: (third instar larval stage, RNA in situ) PMID:20652954
- Rga: (embryonic stage 13, RNA in situ); (embryonic stage 16, RNA in situ); 2 more
- RhoBTB: (embryonic stage 15, RNA in situ); (embryonic stage 14, RNA in situ); 2 more
- RhoU: (embryonic stage 14, RNA in situ); (embryonic stage 13, RNA in situ); 2 more
- rl: (embryonic stage, immunohistochemistry) PMID:17609117
- RNaseZ: (prepupal stage, in situ reporter) PMID:23867108
- rnh1: (larval stage, in situ reporter) PMID:11523794
- Rnmt: (wandering third instar larval stage, in situ reporter)
- Rnp4F: (embryonic stage 13, RNA in situ); (embryonic stage 16, RNA in situ); 2 more
- robo1 (roundabout 1): (embryonic stage 13, immunohistochemistry) PMID:21377458; (embryonic stage 15, immunohistochemistry) PMID:21377458; 1 more
- robo2: (embryonic stage 13, immunohistochemistry) PMID:21377458; (embryonic stage 14, immunohistochemistry) PMID:21377458; 1 more
- robo3: (embryonic stage 15, immunohistochemistry) PMID:21377458; (embryonic stage 14, immunohistochemistry) PMID:21377458; 1 more
- rost: (embryonic stage 17, northern) PMID:9230076; (embryonic stage 16, northern) PMID:9230076
- RPA1: (embryonic stage 15, RNA in situ); (embryonic stage 14, RNA in situ); 2 more
- rpk: (adult stage, northern) PMID:9545267
- RpL22-like: (adult stage, RT-PCR) PMID:21138957
- Rpn8: (embryonic stage 16, RNA in situ); (embryonic stage 13, RNA in situ); 2 more
- Rpn9: (embryonic stage 16, RNA in situ); (embryonic stage 15, RNA in situ); 2 more
- Rpt3R: (embryonic stage 15, RNA in situ); (embryonic stage 16, RNA in situ); 2 more
- Rrp1: (embryonic stage 13, RNA in situ); (embryonic stage 15, RNA in situ); 2 more
- Rrp5: (embryonic stage 15, RNA in situ); (embryonic stage 16, RNA in situ); 2 more
- Sam-S: (embryonic stage 15, RNA in situ); (embryonic stage 13, RNA in situ); 2 more
- Sap130: (wandering third instar larval stage, in situ reporter)
- sax: (embryonic stage 13, RNA in situ); (embryonic stage 16, RNA in situ); 2 more
- schuy: (embryonic stage 13, RNA in situ); (embryonic stage 14, RNA in situ); 2 more
- scrib: (embryonic stage 15, western) PMID:11578873; (embryonic stage 16, western) PMID:11578873
- scu: (late embryonic stage, RNA in situ) PMID:9585418; (larval stage, northern) PMID:9585418
- Sema2a: (embryonic stage, RNA in situ) PMID:8269517
- sev: (embryonic stage 16, RNA in situ) PMID:17609117; (embryonic stage 15, RNA in situ) PMID:17609117; 3 more
- Sf3b6: (embryonic stage 13, RNA in situ); (embryonic stage 14, RNA in situ); 2 more
- shg: (embryonic stage 14, immunohistochemistry) PMID:12900457; (embryonic stage 13, immunohistochemistry) PMID:12900457; 5 more
- shu: (embryonic stage 14, RNA in situ); (embryonic stage 13, RNA in situ); 3 more
- Six4: (embryonic stage 15, RNA in situ) PMID:10381573
- smid: (embryonic stage 15, RNA in situ); (embryonic stage 13, RNA in situ); 2 more
- Smn: (embryonic stage 14, RNA in situ); (embryonic stage 16, RNA in situ); 2 more
- Smox: (embryonic stage 16, RNA in situ); (embryonic stage 13, RNA in situ); 2 more
- sns: (embryonic stage 17, in situ reporter)
- spir: (embryonic stage 13, RNA in situ); (embryonic stage 16, RNA in situ); 2 more
- Ssb-c31a: (embryonic stage 14, RNA in situ); (embryonic stage 15, RNA in situ); 2 more
- Stat92E: (embryonic stage 17, immunohistochemistry) PMID:19643104; (early extended germ band stage, RNA in situ) PMID:8608596; 15 more
- stwl: (embryonic stage 16, RNA in situ); (embryonic stage 14, RNA in situ); 2 more
- Su(P): (embryonic stage 13, RNA in situ); (embryonic stage 16, RNA in situ); 2 more
- Su(var)205: (embryonic stage 16, RNA in situ); (embryonic stage 13, RNA in situ); 2 more
- Sumo: (embryonic stage 15, RNA in situ) PMID:18755298; (embryonic stage 16, RNA in situ) PMID:18755298; 2 more
- superdeath: (embryonic stage 13, RNA in situ); (embryonic stage 15, RNA in situ); 2 more
- Swim: (embryonic stage 15, RNA in situ); (embryonic stage 16, RNA in situ); 2 more
- Tango11: (embryonic stage 15, RNA in situ); (embryonic stage 14, RNA in situ); 2 more
- Tao: (embryonic stage 14, RNA in situ); (embryonic stage 16, RNA in situ); 2 more
- TER94: (embryonic stage 16, RNA in situ); (embryonic stage 15, RNA in situ); 2 more
- Tfb5: (embryonic stage 13, RNA in situ); (embryonic stage 15, RNA in situ); 2 more
- TfIIA-S: (embryonic stage 13, RNA in situ); (embryonic stage 15, RNA in situ); 2 more
- Tgs1: (embryonic stage 14, RNA in situ); (embryonic stage 15, RNA in situ); 2 more
- Tif-IA: (embryonic stage 14, RNA in situ); (embryonic stage 15, RNA in situ); 2 more
- timeout (timeout): (embryonic stage 16, RNA in situ); (embryonic stage 13, RNA in situ); 2 more
- tj: (pharate adult stage P15, immunohistochemistry) PMID:14578908; (prepupal stage P3, immunohistochemistry) PMID:14578908; 43 more
- topi: (embryonic stage 15, RNA in situ); (embryonic stage 16, RNA in situ); 2 more
- Tsp: (embryonic stage 15, RNA in situ); (embryonic stage 13, RNA in situ); 2 more
- tws: (dorsal closure stage, RNA in situ) PMID:8382567; (embryonic stage 17, RNA in situ) PMID:8382567; 8 more
- U2af38: (wandering third instar larval stage, in situ reporter)
- Uba1: (embryonic stage 15, RNA in situ); (embryonic stage 14, RNA in situ); 2 more
- Uba2: (embryonic stage 14, RNA in situ); (embryonic stage 14, RNA in situ) PMID:18755298; 6 more
- Ubx: (embryonic stage 14, in situ reporter) PMID:9056773; (embryonic stage 15, in situ reporter) PMID:9056773; 3 more
- Uev1A: (embryonic stage 14, RNA in situ); (embryonic stage 15, RNA in situ); 2 more
- Ufd1: (embryonic stage 13, RNA in situ); (embryonic stage 15, RNA in situ); 2 more
- Ulp1: (embryonic stage 17, RNA in situ) PMID:18755298; (embryonic stage 14, RNA in situ) PMID:18755298; 2 more
- upd1: (embryonic stage 16, RNA in situ) PMID:16477645; (embryonic stage 17, RNA in situ) PMID:19643104
- upd3: (embryonic stage 15, RNA in situ) PMID:16477645; (embryonic stage 15, RNA in situ) PMID:16277982; 5 more
- vas: (embryonic stage 15, RNA in situ); (embryonic stage 16, RNA in situ); 4 more
- Vha55: (wandering third instar larval stage, in situ reporter)
- Wnt2 (Wnt oncogene analog 2): (embryonic stage 15, RNA in situ) PMID:9553045; (embryonic stage 14, northern) PMID:1425336; 4 more
- yem: (embryonic stage 16, RNA in situ); (embryonic stage 15, RNA in situ); 2 more
- z: (early third instar larval stage, northern) PMID:2853686; (adult stage, northern) PMID:2853686
- zfh1: (embryonic stage, immunohistochemistry) PMID:22666326; (embryonic stage, RNA in situ) PMID:1680377; 1 more
- Zif: (embryonic stage 15, RNA in situ); (embryonic stage 14, RNA in situ); 2 more
- Zn72D: (embryonic stage 15, RNA in situ); (embryonic stage 13, RNA in situ); 2 more
- ZnT49B: (embryonic stage 16, RNA in situ); (embryonic stage 15, RNA in situ); 2 more
